acetyl-CoA transmembrane transport
Drosophila melanogaster, Gene Ontology annotations

The process in which acetyl-CoA is transported across a membrane. Acetyl-CoA is a derivative of coenzyme A in which the sulfhydryl group is acetylated; it is a metabolite derived from several pathways (e.g. glycolysis, fatty acid oxidation, amino-acid catabolism) and is further metabolized by the tricarboxylic acid cycle. It is a key intermediate in lipid and terpenoid biosynthesis.

Identifier: GO:0035348
Synonyms: acetyl-CoA membrane transport
Parent terms: is a acetyl-CoA transport; is a purine-containing compound transmembrane transport
Aspect: biological process
Evidence codes: IBA biological aspect of ancestor; IEA electronic annotation

Genes annotated directly (1):
- CG9706 (uncharacterized protein): involved in, IEA; IBA
